RP11-133N21.10
Homo sapiens, miEAA, NPInter mature

microRNAs (4):
hsa-miR-4644, hsa-miR-106a-3p, hsa-miR-4306, hsa-miR-185-3p
